# KEGG_MEDICUS_REFERENCE_TRANSPORT_OF_CHLORIDE_GABAA_RECEPTOR

Organism: Homo sapiens
Source: MSigDB 2026.2.Hs, KEGG MEDICUS pathways

Pathway Definition from KEGG: GABA -> GABR -> Cl-. Transport of chloride, GABAA receptor. Pathway ID: N01887. Pathway type: Reference. Pathway class: nt06544 Neuroactive ligand signaling.

Members (12):
- GABRG1 (gamma-aminobutyric acid type A receptor subunit gamma1)
- GABRA2 (gamma-aminobutyric acid type A receptor subunit alpha2)
- GABRA6 (gamma-aminobutyric acid type A receptor subunit alpha6)
- GABRG2 (gamma-aminobutyric acid type A receptor subunit gamma2)
- GABRA4 (gamma-aminobutyric acid type A receptor subunit alpha4)
- GABRG3 (gamma-aminobutyric acid type A receptor subunit gamma3)
- GABRB1 (gamma-aminobutyric acid type A receptor subunit beta1)
- GABRB2 (gamma-aminobutyric acid type A receptor subunit beta2)
- GABRA1 (gamma-aminobutyric acid type A receptor subunit alpha1)
- GABRA3 (gamma-aminobutyric acid type A receptor subunit alpha3)
- GABRB3 (gamma-aminobutyric acid type A receptor subunit beta3)
- GABRA5 (gamma-aminobutyric acid type A receptor subunit alpha5)

Exact source: N01887
